Organism: Homo sapiens
Source: DSigDB
Evidence: approved drug, PubChem bioassay activity

Targets (2):
- CA1 (carbonic anhydrase 1): Ki 0.6 uM
- CA2 (carbonic anhydrase 2): Ki 40.0 uM

Compound: hydrogen sulfide
